microRNA set: FLT1
Species: Homo sapiens
Database: miEAA, miRTarBase mature

microRNAs (18):
hsa-miR-100-5p hsa-miR-155-5p hsa-miR-199a-3p hsa-miR-200b-3p hsa-miR-200c-3p hsa-miR-33b-3p hsa-miR-371a-3p hsa-miR-371b-3p hsa-miR-4473 hsa-miR-4671-3p hsa-miR-4789-3p hsa-miR-515-3p hsa-miR-5189-3p hsa-miR-519e-3p hsa-miR-582-5p hsa-miR-6844 hsa-miR-8485 hsa-miR-935
